# MET activates PTPN11

Organism: Rattus norvegicus
Source: Reactome, Enrichment Map gene sets
Note: members projected from human orthologs

Genes (5):
Gab1, Ptpn11, Grb2, Hgf, Met

Identifier: 10186787
